# FOXC1-related anterior segment dysgenesis

Organism: Homo sapiens
Source: GenCC gene-disease validity submissions

Genes (1):
- FOXC1 (forkhead box C1): definitive (autosomal dominant, ClinGen) PMID:9620769 PMID:9792859

Identifier: MONDO:0100235
